Gene set: DDR2
Species: Homo sapiens
Database: Harmonizome dataset KEA Substrates of Kinases
Description: discoidin domain receptor tyrosine kinase 2. Receptor tyrosine kinases (RTKs) play a key role in the communication of cells with their microenvironment. These molecules are involved in the regulation of cell growth, differentiation, and metabolism. In several cases the biochemical mechanism by which RTKs transduce signals across the membrane has been shown to be ligand induced receptor oligomerization and subsequent intracellular phosphorylation. This autophosphorylation leads to phosphorylation of cytosolic targets as well as association with other molecules, which are involved in pleiotropic effects of signal transduction. RTKs have a tripartite structure with extracellular, transmembrane, and cytoplasmic regions. This gene encodes a member of a novel subclass of RTKs and contains a distinct extracellular region encompassing a factor VIII-like domain. Alternative splicing in the 5' UTR results in multiple transcript variants encoding the same protein. [provided by RefSeq, Jul 2008] (NCBI Entrez Gene Database, 4921)
Link: http://www.ncbi.nlm.nih.gov/gene/4921
Set type: kinase
Association: substrate-kinase associations from low-throughput or high-throughput phosphoproteomics data
Measurement: association by data aggregation

Genes (3):
DDR2 COL11A2 SRC
